Gene set: Ectoderm
Species: Homo sapiens
Database: Enrichr library Jensen TISSUES
Set type: genes or proteins expressed in a tissue or cell type
Resource: http://tissues.jensenlab.org/

Genes (136):
ALDH1A2 ALDH1A3 AMBN AMELX AMELY BMP2 BMP4 BMP7 CDC42SE1 CDC42SE2 CDH1 CDH17 CDH2 CHL1 CHRD CRABP1 CRIPTO CTNNB1 CYP26A1 DKK1 DLX1 DLX2 DLX3 DLX5 DLX6
DSPP EDAR EGF EGR2 EMX1 EMX2 EN1 EN2 ENAM EOMES ESX1 EYA1 EYA2 FEZF1 FEZF2 FGF1 FGF10 FGF13 FGF17 FGF2 FGF3 FGF4 FGF8 FGFR1 FGFR2
FGFR3 FOXD3 FOXE3 FOXG1 FOXI1 FOXI2 FRZB FST FZD1 GATA2 GATA4 GBX2 GLI1 GLI3 HEBP1 HMX3 HNF4A HOXA2 HOXB1 HOXB4 HOXB9 IRX3 ISL1 KLK4 KRT14
LBX1 LEF1 LEFTY1 LHX2 LHX6 LMX1A MEIS2 MMP20 MSX1 MSX2 MYF5 MYOD1 NANOG NAT9 NCAM1 NEUROD1 NEUROG1 NEUROG2 NGF NKX2-1 NKX2-2 NOG NOTCH1 OTX2 PAX1
PAX2 PAX3 PAX6 PAX7 PAX9 PITX2 PTCH1 RUNX2 SHH SIX1 SIX3 SIX6 SNAI1 SNAI2 SOX1 SOX10 SOX17 SOX3 SOX6 SOX9 TBX2 TCF15 TFAP2A TGFB1 TNC
TP53 TUFT1 VANGL2 WNT1 WNT11 WNT2B WNT3 WNT3A WNT6 WNT7A ZP2
